Disease: Gastritis, Hypertrophic
Species: Homo sapiens
Database: DisGeNET, all sources
UMLS: C0017155
Class: Disease or Syndrome

Score below 0.1, mostly text-mined (8):
- TGFA (transforming growth factor alpha)
- PDX1 (pancreatic and duodenal homeobox 1)
- SMAD4 (SMAD family member 4)
- RUNX3 (RUNX family transcription factor 3)
- HGF (hepatocyte growth factor)
- KCNQ1 (potassium voltage-gated channel subfamily Q member 1)
- RAG2 (recombination activating 2)
- MIB2 (MIB E3 ubiquitin protein ligase 2)
